microRNA set: NONHSAG009729
Species: Homo sapiens
Database: miEAA, NPInter mature

microRNAs (6):
hsa-miR-185-3p hsa-miR-423-5p hsa-miR-4306 hsa-miR-4644 hsa-miR-485-3p hsa-miR-6884-5p
